GO term: meiotic DNA integrity checkpoint signaling
Species: Canis lupus familiaris
Database: Gene Ontology annotations
Description: A signal transduction process that controls cell cycle progression in response to changes in DNA structure by monitoring the integrity of the DNA during meiosis. The DNA integrity checkpoint begins with detection of DNA damage, defects in DNA structure or DNA replication, and ends with signal transduction.
Identifier: GO:0044778
Synonyms: meiotic DNA integrity checkpoint
Parent terms: is a DNA integrity checkpoint signaling; is a meiotic cell cycle checkpoint signaling
Aspect: biological process
Evidence codes: IEA electronic annotation

Genes annotated directly (2):
- LOC119877459 (checkpoint protein HUS1): involved in, IEA
- HUS1 (HUS1 checkpoint clamp component): involved in, IEA
